Organism: Homo sapiens
Source: Harmonizome
Anatomical structure and cell type biomarker annotations from the HuBMAP ASCT+B tables

TH (Thoracic thymus_CT1_sympathetic noradrenergic nerve)
IL7R, KIT, KLRB1 (Large intestine_CT1_innate lymphoid cell)
CDH6, GPC5, PLCE1 (Brain_CT2_Inh L5 PVALB LRIG3)
ATP10A, TRPC5 (Brain_CT2_Exc L5-6 THEMIS SMYD1)
COL5A2, CTXND1, FNDC1 (Brain_CT2_CA13 182)
BHLHE22 (Brain_CT2_CA13 180)
CLEC4C, IL3RA, NRP1 (Spleen_CT1_Plasmacytoid Dendritic Cell)
DES, GFAP, PDGFRB (Liver_CT1_quiescent hepatic stellate cell)
PLCH1 (Brain_CT2_Exc L2-3 RORB RTKN2)
S100A12 (Peripheral nervous system_CT4_celiac ganglion SOM/CGRP neuron)
FCGR3B (Spleen_CT1_conventional dendritic cell)
CD163, CD4, CD68, ITGAM, MRC1 (Large intestine_CT1_macrophage)
APBB1IP, P2RY12 (Brain_CT2_Micro L1-6 TYROBP CD74)
EYA4, PPP1R1C (Brain_CT2_Inh L1-3 VIP CHRNA2)
CA2, SI (Small intestine_CT1_absorptive)
SPARCL1 (Peripheral nervous system_CT4_jugular ganglion SPARCL1 neuron)
NPY (Peripheral nervous system_CT4_lumbar ganglion NPY neuron)
FREM2, MYO5B, PRDM16 (Brain_CT2_Splat 429)
MMRN1, PECAM1, PROX1, TBX1 (Kidney_CT1_Lymphatic Endothelial Cell)
DBH, TH (Peripheral nervous system_CT3_pelvic ganglion TH/DBH neuron)
ABI3BP, KCNH8 (Brain_CT2_Inh L1-2 VIP SCML4)
CD44, EPCAM, ITGA6 (Fallopian tube_CT1_intercalary cell)
CD14, CD19, CD27, KRT20, PDCD1 (Palatine tonsil_CT1_germinal center B cell)
GJC1, HCN4 (Heart_CT1_pacemaker cell)
EBF2, EBF3, LEF1, LGR5 (Brain_CT2_Splat 370)
ADAMTS20, BTNL9, EYA2 (Brain_CT2_LRL 316)
CRYAB, GFAP (Brain_CT2_Astro 63)
TNC (Brain_CT2_Astro L1-6 FGFR3 AQP1)
ACTA2, MYH11, TAGLN (Heart_CT1_smooth muscle cell)
CALCRL, COBLL1, VIPR2 (Brain_CT2_Misc 177)

Collection: HuBMAP ASCT+B Annotations
